microRNA set: Fibromyalgia
Species: Homo sapiens
Database: miEAA, MNDR precursor

microRNAs (46):
hsa-mir-185 hsa-mir-33a hsa-mir-23a hsa-mir-107 hsa-mir-23b hsa-let-7d hsa-mir-130a hsa-mir-338 hsa-mir-99b hsa-let-7i hsa-mir-320a hsa-mir-223 hsa-mir-142 hsa-mir-18b hsa-mir-151a hsa-mir-145 hsa-mir-425 hsa-mir-148b hsa-mir-143 hsa-mir-4639 hsa-mir-423 hsa-mir-30d hsa-mir-21 hsa-mir-195 hsa-mir-136
hsa-mir-331 hsa-mir-335 hsa-mir-584 hsa-mir-126 hsa-mir-130b hsa-mir-17 hsa-mir-125a hsa-mir-222 hsa-mir-374c hsa-mir-146a hsa-mir-22 hsa-mir-221 hsa-mir-30b hsa-mir-29a hsa-mir-744 hsa-mir-339 hsa-mir-374b hsa-mir-301a hsa-mir-652 hsa-let-7b hsa-mir-877
